Organism: Homo sapiens
Source: Enrichr library Jensen DISEASES
Set type: genes associated with a disease
Resource: http://diseases.jensenlab.org/

Genes (16):
PNPLA6, DDHD1, PTDSS1, CYP2U1, CHKB, SERAC1, ABHD12, AGK, DDHD2, DGKE, LPIN1, ALDH3A2, SLC25A4, TMEM70, CLPB, TAFAZZIN

Gene list: Sengers syndrome
